PTDSS2 (Homo sapiens): relations recorded in MSigDB transcription factor motif sets

PTDSS2 has its expression controlled by MIF; RFX1.